Gene list: TG(20:4(5Z,8Z,11Z,14Z)/16:1(9Z)/22:5(7Z,10Z,13Z,16Z,19Z))
Species: Homo sapiens
Database: Harmonizome dataset HMDB Metabolites of Enzymes
Link: http://www.hmdb.ca/metabolites/HMDB54108
Set type: metabolite
Association: protein-metabolite associations by manual literature curation
Measurement: association by literature curation

Genes (34):
PNPLA3, DGAT1, MTTP, APOC3, P4HB, MOGAT3, PNLIP, APOE, CD36, PNPLA4, APOA1, CETP, APOA5, MOGAT1, CES1, CPT1B, APOA4, PNLIPRP1, LIPF, DGAT2, LIPA, LPL, CPT2, LIPC, LIPG,
CEL, PLB1, APOB, MOGAT2, SLC27A1, MGLL, PNLIPRP2, CPT1A, LIPE
